RNF185 (Homo sapiens): relations recorded in MSigDB transcription factor motif sets

RNF185 has its expression controlled by ELK1; GATA1; SREBF1.